Organism: Homo sapiens
Source: Enrichr library Jensen COMPARTMENTS
Set type: proteins located in a subcellular compartment
Resource: http://compartments.jensenlab.org/

Genes (12):
SDC1 ACR CSN1S1 SPAG9 PLCB1 HSPA9 MIF4GD ZP3 XK SELENBP1 ALB ACRBP

Set: Sperm head plasma membrane
